Transcription factor: CBC2 (nuclear cap-binding protein subunit CBC2)
Species: Saccharomyces cerevisiae
Database: TFLink, small- and large-scale evidence

Targets (69):
PRE6, TEF1, RPS15, ILV3, IRC16, RPL7A, TSC13, ALD5, RPS8B, FMP25, HYP2, HEM4, RPS26B, MCM3, TDA2, RPS26A, TIF4631, UGO1, RRT5, UBX6, AAR2, TY1A-ML1, AGE1, CAC2, MAM33,
CAF40, GRX3, BUD20, MLH2, GLG2, SMK1, TY1A-ML2, ADE16, RPL4A, RPL24B, TRS31, MTC7, PLM2, YUR1, NUP188, ANP1, TY1A-GR3, CBK1, CGR1, CUE5, VMA13, RPL29, YOS1, GLG1, SNA2,
RKM5, TY1B-ML1, API2, YOX1, RPA34, UTP20, HAA1, TY1A-LR4, NAT2, VPS71, BUR6, TY1B-GR3, CTR2, PLB3, UTR5, SFC1, REC8, TY1B-ML2, RPS22A
